decreased neutrophil cell number
Mus musculus (genes given as human orthologs), Harmonizome dataset MPO Gene-Phenotype Associations

Link: http://www.informatics.jax.org/searches/Phat.cgi?id=MP:0000222
Set type: phenotype
Association: gene-phenotype associations from phenotyping studies of knockout mice
Measurement: association by various assays depending on phenotype

Genes (77):
ARHGAP15, ARID4A, ASXL1, BAG3, BCL6B, BHLHE41, BTK, C3, C3AR1, CCL3L3, CCR2, CD19, CD40, CD47, CEBPA, CERK, CHRNA7, CLEC4E, CNN2, CR2, CSF3, CSF3R, CXCL6, F3, FASTK,
G6PC3, GALC, GFI1, GNMT, GSX1, HAX1, IFNB1, IL17A, IL17RA, IL1R1, IL22, IL23A, IL36R, ITGAL, ITGAM, KERA, KISS1R, LTBR, LUM, MDM2, MFAP5, MGAT4B, MTHFD1, MTOR, MYB,
MYD88, NAMPT, NLRP12, PIK3CG, PLA2G10, PLSCR1, PRF1, PRKCD, PTRH2, RAB27A, RAC2, RAG1, RIOX2, SAMD9L, SERPINB1, SERPINB2, SFRP1, SGPL1, SLC37A4, SPI1, STX11, TET1, TLR5, TP53, TREM1,
ZEB1, ZFP36L2
